# phospholipid biosynthetic process (GO:0008654)

Organism: Saccharomyces cerevisiae
Source: YeastEnrichr library GO Biological Process 2018
Set type: genes annotated to a Gene Ontology biological process

Genes (28):
- ACP1 (acyl carrier protein)
- ALE1 (lysophospholipid acyltransferase)
- ALG7 (UDP-N-acetylglucosamine--dolichyl-phosphate N-acetylglucosaminephosphotransferase)
- CRD1 (cardiolipin synthase)
- CSH1 (mannosylinositol phosphorylceramide synthase catalytic subunit CSH1)
- ERG20 (bifunctional (2E,6E)-farnesyl diphosphate synthase/dimethylallyltranstransferase)
- GPT2 (bifunctional glycerol-3-phosphate/glycerone-phosphate O-acyltransferase GPT2)
- IDI1 (isopentenyl-diphosphate delta-isomerase IDI1)
- INO2 (Ino2p)
- INO4 (Ino4p)
- MLG1 (putative acyltransferase)
- MUM3 (Mum3p)
- OPI1 (transcriptional regulator OPI1)
- PAH1 (phosphatidate phosphatase PAH1)
- PDR16 (phosphatidylinositol transporter)
- PDR17 (phosphatidylinositol transporter)
- SCS2 (phosphatidylinositol-binding protein SCS2)
- SCS22 (phospholipid metabolism-regulating protein SCS22)
- SCS3 (fatty acyl-CoA diphosphatase)
- SCT1 (bifunctional glycerol-3-phosphate/glycerone-phosphate O-acyltransferase SCT1)
- SEC59 (dolichol kinase)
- SLC1 (1-acylglycerol-3-phosphate O-acyltransferase SLC1)
- SUR1 (mannosylinositol phosphorylceramide synthase catalytic subunit SUR1)
- TAZ1 (lysophosphatidylcholine acyltransferase)
- URA7 (CTP synthase URA7)
- URA8 (CTP synthase URA8)
- YFT2 (Yft2p)
- YKR070W (uncharacterized protein)
